# protein phosphatase regulator activity (GO:0019888)

Organism: Caenorhabditis elegans
Source: WormEnrichr library GO Molecular Function AutoRIF
Set type: genes linked to the term through PubMed papers that mention both

Genes (36):
age-1, cdc-25.1, ced-10, ced-7, daf-14, daf-16, daf-18, daf-2, daf-7, daf-8, dlk-1, fem-1, fem-2, fem-3, fog-3, fsn-1, glo-4, glr-1, let-23, let-60, let-92, lig-4, lin-45, mkk-4, piki-1,
pmk-3, pph-4.1, pph-5, ppm-1.A, ptp-3, rpm-1, sem-5, sep-1, sur-6, tra-1, tra-2
